ZNF224 (zinc finger protein 224)
Homo sapiens, ChEA3 tissue library, fibroblast

Content: genes co-expressed with the factor in samples of this tissue

Co-expressed genes (300):
AF146191.1, RARRES2P4, RP3-355L5.3, C9orf152, AIMP1P2, HNRNPA1P45, SLC7A7, RP4-687K1.2, ACSM6, UBE2Q2P12, NHS, RP11-492I2.1, CEACAMP11, RP11-136I13.1, RP11-80I15.1, STPG4, PCDHB15, RP11-318G8.1, CGB1, ZBTB24, ZNF133, ERCC6L2, RP11-474D14.2, MRPL53P1, RCC2P7,
PLEKHG7, BLMH, RPL31P52, UBE2FP3, SMG1P4, DDX18P1, RP11-178L8.1, PCNT, RP11-1060J15.5, SSR4P1, CTD-2651C21.3, OR7E33P, NCK1, SMYD4, AC083863.5, CTB-60B18.15, RP11-153M7.3, KRT18P40, EPPIN, CYP46A1, RP1-7G5.5, CYP2B7P, SLFN12L, FAM76B, CCNT2,
HTR1D, RP11-347J14.4, RP11-380G5.3, DST, N4BP2L2, MYLK3, FRG1HP, OGA, ZNF655, MTND2P38, TRAPPC2B, FAM106A, SLC14A2, PCDHB11, NPIPA7, RSRP1, ZNF451, CFAP69, CYB5R4, RP11-534L6.3, GUSBP3, ANP32BP3, CTD-2194F4.2, RBSN, RGPD5,
ZNF160, TPH2, RP11-307A17.2, LRRC37A7P, CHD9, ADAM32, NBPF9, PIK3CG, OPHN1, CCDC144A, SLC30A2, SHPRH, TMEM50B, SMAD2, WHAMMP3, ODF2L, HERC2P5, ZNF471, SECISBP2L, RP1L1, HERC2P8, EYS, RIN2, DNAJB14, ZSCAN30,
MRPS10P2, RP4-533D7.3, PMCHL2, AGO3, ZNF555, DNAAF1, RP11-447H19.2, CDC40, RP11-14K2.1, CFAP221, IYD, UNC80, ABCA4, ZNF841, PUS7L, ATP2C2, TTC14, MTND2P16, ETF1P2, ATP10B, TRAPPC3L, TECRL, LACTB, ACOT8, EIF3EP2,
TMPRSS7, RSPH10B2, TIGD1, FNIP1, CTD-2542C24.14, PCDHA4, MKRN3, RP11-484L7.2, METTL8, CEACAM22P, MCF2L2, MYO1H, LDHAL6CP, AP002962.1, SMAD5, LIPA, RSPH10B, ZC3H12D, G6PC1, APPBP2, RPH3A, ARHGAP15, NIM1K, COL28A1, GNRHR2,
GPR55, PLGLB1, HAPSTR1, KCNB1, SCN8A, ACTL7A, EPB41L4A, DBIP1, RP1-232L24.1, PRR3, DGKH, BRWD1, ZNF442, MAGEB10, CEP164P1, VMP1, ZNF726, ELL2P1, RP11-290L7.5, CICP12, ZNF417, USP6NL, TRIM73, CWC22, IKZF3,
FBXO15, TM2D1, STAG3L1, ZNF37A, IGFL4, GLIPR1L2, CCDC136, STAT2, CHD2, REXO1L1P, PPARGC1B, PCMTD2, FLG2, ANKLE1, WHAMMP2, RP11-536C10.3, ZNF439, DENND1B, RBM39, ZNF529, IGLL3P, GFI1B, CYP2A13, RP11-431K24.2, KRTAP15-1,
CD84, GVQW1, SPTLC3, ETF1P3, KLF9, ZNF699, ARID2, RP11-115A15.4, ZNF264, RP13-198D9.4, C4BPB, CEP290, TCAF2, C6orf163, TTC3, PTEN, ESR2, FAM9C, AGXT, PDE6A, POTEC, AKAP9, MYO1F, PGM5P2, FAM117A,
ZNF750, DCAF16, DIRAS2, PXT1, SNX7, FRK, HERC4, GYG2P1, HTRA4, MZB1, ZNF681, STARD8, CFAP97D1, TMC2, ELMOD3, RGPD8, TPRXL, WBP2NL, SLC60A2, TRIM52, HTN1, PPP6R3, NOPCHAP1, CSNK1A1, CD96,
ZNF37BP, SMARCD3, PRB1, CCDC144BP, FRRS1L, BCO2, RP11-576C12.1, RP11-557J10.3, MTO1, STRN3, NMRK1, RP11-115A14.1, TMEM182, TOR1AIP2, RPL23AP66, TCF23, PIGBOS1, PRORY, NCMAP, IL6STP1, ACOT11, UPF3A, UGT1A1, AKR1B15, SYCE1,
CEP89, CTD-2410N18.1, ZNF157, RNF115, FSIP2, NIBAN3, SLC34A2, ATRX, ANKRD55, BAZ2B, SEPTIN10P1, VDAC1P11, ARSF, DIP2C-AS1, CNTNAP3B, TRAPPC2, RP11-62H7.2, BEAN1, GADL1, ZNF587, RPL7AP33, COPB1, CLK1, ANKRD10, FAM53C
